oxidoreductase activity, acting on NAD(P)H, quinone or similar compound as acceptor
Escherichia coli K-12, Gene Ontology annotations

Catalysis of an oxidation-reduction (redox) reaction in which NADH or NADPH acts as a hydrogen or electron donor and reduces a quinone or a similar acceptor molecule.

Identifier: GO:0016655
Parent terms: is a oxidoreductase activity, acting on NAD(P)H
Child terms with annotated genes: NAD(P)H dehydrogenase (quinone) activity (17); quinone reductase (NADPH) activity (1); NADH dehydrogenase (ubiquinone) activity (20)
Aspect: molecular function
Evidence codes: IBA biological aspect of ancestor; IDA direct assay; IEA electronic annotation

Genes annotated directly (4):
- azoR (FMN dependent NADH:quinone oxidoreductase): enables, IDA PMID:19666717; IEA; IBA
- nuoH (NADH:quinone oxidoreductase subunit H): enables, IEA
- qorB (NAD(P)H:quinone oxidoreductase): enables, IDA PMID:18455185; IBA
- nuoC (NADH:quinone oxidoreductase subunit CD): enables, IEA

Further genes annotated to more specific terms (29):
hyfI, nuoB, nfsA, nuoL, nuoE, nuoA, nfsB, kefG, hyfD, hyfG, nuoI, hyfB, rclA, mdaB, hycE, hycC, yieF, nuoF, nuoN, nuoK, hycG, nuoM, wrbA, ycaK, qorA,
nuoG, kefF, ndh, nuoJ
